Organism: Mus musculus
Source: miEAA, miRTarBase mature

microRNAs (4):
mmu-miR-761, mmu-miR-214-3p, mmu-miR-124-3p, mmu-miR-181a-5p

microRNA set: Sdf2l1
